Organism: Xenopus laevis
Source: Gene Ontology annotations
Aspect: biological process
Evidence codes: ISS sequence or structural similarity

Genes annotated directly (1):
- kcmf1.L (potassium channel modulatory factor 1 L homeolog): acts upstream of or within, ISS

GO term: negative regulation of HRI-mediated signaling
Any process that stops, prevents, or reduces the frequency, rate or extent of HRI-mediated signaling.
Identifier: GO:0141191
Parent terms: is a biological regulation
